# Wrist pain

Organism: Homo sapiens
Source: Human Phenotype Ontology gene annotations

An unpleasant sensation characterized by physical discomfort (such as pricking, throbbing, or aching) localized to the wrist.

Genes with this phenotype in their diseases (2):
- B2M (beta-2-microglobulin): Variant ABeta2M amyloidosis (ORPHA:314652, occasional)
- MAFB (MAF bZIP transcription factor B): multicentric carpo-tarsal osteolysis with or without nephropathy (OMIM:166300, 9/9)

Identifier: HP:0030836
Parent terms: is a Upper limb pain
